# leading strand elongation

Organism: Saccharomyces cerevisiae S288C
Source: Gene Ontology annotations
Aspect: biological process
Evidence codes: IBA biological aspect of ancestor; IDA direct assay; IGI genetic interaction; IMP mutant phenotype; TAS traceable author statement

The process in which an existing DNA strand is extended continuously in a 5' to 3' direction by activities including the addition of nucleotides to the 3' end of the strand, complementary to an existing template, as part of DNA replication. Leading strand elongation proceeds in the same direction as the replication fork.

Genes annotated directly (12):
- DPB3 (DNA polymerase epsilon noncatalytic subunit): involved in, IGI with DPB4 PMID:21124948; IMP PMID:21124948
- DPB4 (DNA polymerase epsilon noncatalytic subunit): involved in, IGI with DPB3 PMID:21124948; IMP PMID:21124948; IBA
- POL1 (DNA-directed DNA polymerase alpha catalytic subunit POL1): involved in, IBA
- POL2 (DNA polymerase epsilon catalytic subunit): involved in, IMP PMID:17615360; IBA
- POL30 (proliferating cell nuclear antigen): involved in, IDA PMID:1682321; IBA
- POL31 (DNA-directed DNA polymerase delta subunit POL31): involved in, TAS PMID:9745046
- POL32 (DNA polymerase delta subunit POL32): involved in, TAS PMID:9745046
- RFC1 (replication factor C subunit 1): involved in, IDA PMID:1346062
- RFC2 (replication factor C subunit 2): involved in, IDA PMID:1346062
- RFC3 (replication factor C subunit 3): involved in, IDA PMID:1346062
- RFC4 (replication factor C subunit 4): involved in, IDA PMID:1346062
- RFC5 (replication factor C subunit 5): involved in, IDA PMID:1346062

Identifier: GO:0006272
Parent terms: is a DNA strand elongation involved in DNA replication
